Organism: Gallus gallus
Source: Gene Ontology annotations
Aspect: molecular function
Evidence codes: IEA electronic annotation

Genes annotated directly (1):
- AADAT (aminoadipate aminotransferase): enables, IEA

GO term: glycine:2-oxoglutarate transaminase activity
Catalysis of the reaction: glycine + 2-oxoglutarate = glyoxylate + L-glutamate.
Identifier: GO:0047958
Synonyms: glutamate-glyoxylate transaminase activity; glycine:2-oxoglutarate aminotransferase activity; L-glutamate:glyoxylate aminotransferase activity
Parent terms: is a amino acid transaminase activity
